Structure: dorsal root ganglion (part 6 of 8)
Species: Mus musculus
Database: Alliance of Genome Resources curated wild-type expression
Identifier: EMAPA:16668
Parent terms: is a spinal ganglion
Child terms with annotated genes: tail dorsal root ganglion (70); cervical dorsal root ganglion (7); thoracic dorsal root ganglion (14); lumbar dorsal root ganglion (42); sacral dorsal root ganglion (1)
Aspect: anatomical structure

Genes expressed here, continued:
- Osgin1: (TS23, RNA in situ) PMID:21267068
- Osgin2: (TS23, RNA in situ) PMID:21267068
- Osr1: (TS27, RNA in situ) PMID:15618518
- Osr2: (TS27, RNA in situ) PMID:15618518
- Ostf1: (TS22, knock-in reporter) PMID:28936620; (TS23, knock-in reporter) PMID:28936620; 1 more
- Otop3: (TS23, RNA in situ) PMID:21267068
- Otp: (TS22, RNA in situ) PMID:14681479
- Otub1: (TS27, RNA in situ) PMID:15618518; (TS21, RNA in situ) PMID:15618518
- Otx1: (TS23, RNA in situ) PMID:21267068
- Otx2: (TS22, RNA in situ) PMID:14681479
- Oxsm: (TS22, RNA in situ) PMID:14681479
- P2rx3: (TS23, RNA in situ) PMID:21267068; (TS19, immunohistochemistry) PMID:12351197; 6 more
- P2rx5: (TS21, immunohistochemistry) PMID:23271560; (TS25, immunohistochemistry) PMID:23271560; 2 more
- P3h3: (TS19, RNA in situ) PMID:18798549; (TS21, RNA in situ) PMID:18798549; 1 more
- P3h4: (TS22, RNA in situ) PMID:14681479
- Pacs1 (phosphofurin acidic cluster sorting protein 1): (TS23, RNA in situ) PMID:21267068
- Pacs2: (TS23, RNA in situ) PMID:21267068
- Pacsin1: (TS23, RNA in situ) PMID:21267068
- Padi3: (TS23, RNA in situ) PMID:21267068
- Pafah1b1: (TS20, knock-in reporter) PMID:13129914; (TS22, RNA in situ) PMID:14681479; 4 more
- Pafah1b2: (TS22, RNA in situ) PMID:14681479
- Pafah1b3: (TS22, RNA in situ) PMID:14681479
- Paics: (TS22, RNA in situ) PMID:14681479
- Pak1: (TS23, RNA in situ) PMID:21267068; (TS22, RNA in situ) PMID:14681479
- Pak2: (TS28, immunohistochemistry) PMID:38079473
- Pakap: (TS23, RNA in situ) PMID:21267068
- Palm3: (TS23, RNA in situ) PMID:21267068
- Pam: (TS23, RNA in situ) PMID:21267068
- Pank1 (pantothenate kinase 1): (TS22, RNA in situ) PMID:14681479
- Pank3: (TS22, RNA in situ) PMID:14681479
- Pank4 (pantothenate kinase 4): (TS22, RNA in situ) PMID:14681479
- Panx1: (TS19, RNA in situ) PMID:26453396
- Papola: (TS22, RNA in situ) PMID:14681479
- Pappa2: (TS22, RNA in situ) PMID:14681479; (TS23, RNA in situ) PMID:21267068
- Papss1: (TS22, RNA in situ) PMID:14681479
- Papss2: (TS24, RNA in situ) PMID:17436279
- Paqr4: (TS23, RNA in situ) PMID:21267068
- Paqr9 (progestin and adipoQ receptor family member IX): (TS23, RNA in situ) PMID:21267068
- Pard3 (par-3 family cell polarity regulator): (TS20, RNA in situ) PMID:12203721; (TS17, RNA in situ) PMID:12203721; 2 more
- Parp6: (TS23, RNA in situ) PMID:21267068
- Parp8: (TS23, RNA in situ) PMID:21267068
- Parva: (TS22, RNA in situ) PMID:14681479
- Parvb: (TS22, RNA in situ) PMID:14681479; (TS23, RNA in situ) PMID:21267068
- Patz1: (TS21, RNA in situ) PMID:15618518; (TS22, RNA in situ) PMID:14681479; 1 more
- Pax3: (TS19, RNA in situ) PMID:10079229; (TS19, RNA in situ); 12 more
- Pax4 (paired box 4): (TS21, RNA in situ) PMID:15618518
- Pax6: (TS22, RNA in situ) PMID:17953485; (TS22, RNA in situ) PMID:14681479; 2 more
- Pax7: (TS22, RNA in situ) PMID:14681479; (TS22, RNA in situ) PMID:17953485
- Paxbp1: (TS22, RNA in situ) PMID:14681479; (TS22, RNA in situ) PMID:12466854; 2 more
- Pbx1: (TS27, RNA in situ) PMID:15618518; (TS21, RNA in situ) PMID:15618518
- Pbx3: (TS21, RNA in situ) PMID:15618518
- Pcbp3: (TS23, RNA in situ) PMID:21267068; (TS17, RNA in situ) PMID:12466854; 2 more
- Pcbp4 (poly(rC) binding protein 4): (TS23, RNA in situ) PMID:21267068
- Pcdh10: (TS23, RNA in situ) PMID:21267068
- Pcdh15: (TS20, RNA in situ) PMID:11429292
- Pcdh17: (TS22, RNA in situ) PMID:14681479
- Pcdh7: (TS23, RNA in situ) PMID:21267068
- Pcdh9: (TS22, RNA in situ) PMID:14681479
- Pcdha: (TS22, RNA in situ) PMID:14681479
- Pcdha7: (TS23, RNA in situ) PMID:21267068
- Pcdhb: (TS26, RNA in situ) PMID:22969705
- Pcdhb15: (TS26, RNA in situ) PMID:22969705
- Pcdhb22: (TS26, RNA in situ) PMID:22969705
- Pcdhb3: (TS23, RNA in situ) PMID:21267068
- Pcdhb4: (TS23, RNA in situ) PMID:21267068
- Pcdhb8: (TS23, RNA in situ) PMID:21267068
- Pcdhb9: (TS23, RNA in situ) PMID:21267068
- Pcdhg: (TS22, RNA in situ) PMID:14681479
- Pcgf1: (TS17, RNA in situ) PMID:11287196; (TS21, RNA in situ) PMID:11287196; 2 more
- Pck2: (TS22, RNA in situ) PMID:14681479
- Pcmtd1: (TS23, RNA in situ) PMID:21267068
- Pcnt (pericentrin (kendrin)): (TS17, RNA in situ) PMID:12466854
- Pcp4: (TS20, RNA in situ) PMID:12609609; (TS15, RNA in situ) PMID:12609609; 6 more
- Pcsk1: (TS22, RNA in situ) PMID:14681479; (TS25, immunohistochemistry) PMID:15018810
- Pcsk1n: (TS23, immunohistochemistry) PMID:15018810; (TS22, RNA in situ) PMID:14681479; 2 more
- Pcx: (TS22, RNA in situ) PMID:14681479
- Pcyox1: (TS22, RNA in situ) PMID:14681479; (TS23, RNA in situ) PMID:21267068
- Pcyt1b: (TS23, RNA in situ) PMID:21267068; (TS22, RNA in situ) PMID:14681479
- Pcyt2: (TS22, RNA in situ) PMID:14681479
- Pdcd10: (TS22, RNA in situ) PMID:16455310
- Pdcd2: (TS23, RNA in situ) PMID:21267068
- Pde10a: (TS22, RNA in situ) PMID:14681479; (TS23, RNA in situ) PMID:21267068
- Pde11a: (TS23, immunohistochemistry) PMID:33127481; (TS28, immunohistochemistry) PMID:33127481; 1 more
- Pde1b: (TS22, RNA in situ) PMID:17953485; (TS22, RNA in situ) PMID:14681479
- Pde1c: (TS22, RNA in situ) PMID:14681479; (TS22, RNA in situ) PMID:17953485
- Pde2a: (TS28, immunohistochemistry) PMID:19506089; (TS22, RNA in situ) PMID:14681479
- Pde3b: (TS22, RNA in situ) PMID:14681479
- Pde4a: (TS22, RNA in situ) PMID:14681479
- Pde4b: (TS22, RNA in situ) PMID:14681479
- Pde4d: (TS22, RNA in situ) PMID:14681479
- Pde4dip: (TS23, RNA in situ) PMID:21267068; (TS22, RNA in situ) PMID:14681479
- Pde5a: (TS22, RNA in situ) PMID:14681479
- Pde6d: (TS22, RNA in situ) PMID:14681479
- Pde7a (phosphodiesterase 7A): (TS22, RNA in situ) PMID:14681479
- Pde9a: (TS22, RNA in situ) PMID:12466854; (TS17, RNA in situ) PMID:12466854; 1 more
- Pdgfa (platelet derived growth factor, alpha): (TS22, knock-in reporter) PMID:25166724; (TS20, immunohistochemistry) PMID:7588258; 5 more
- Pdgfb: (TS21, immunohistochemistry) PMID:1324805
- Pdgfrb (platelet derived growth factor receptor, beta polypeptide): (TS21, immunohistochemistry) PMID:1324805
- Pdha1: (TS22, RNA in situ) PMID:14681479
- Pdha2: (TS22, RNA in situ) PMID:14681479
- Pdhb: (TS22, RNA in situ) PMID:14681479
- Pdhx: (TS22, RNA in situ) PMID:14681479
- Pdk3: (TS22, RNA in situ) PMID:14681479
- Pdlim1: (TS19, RNA in situ) PMID:20059953
- Pdlim4: (TS21, RNA in situ) PMID:15618518
- Pdlim5: (TS23, immunohistochemistry) PMID:16549780
- Pdpk1 (3-phosphoinositide dependent protein kinase 1): (TS23, RNA in situ) PMID:21267068; (TS21, RNA in situ) PMID:12711546; 1 more
- Pds5b: (TS22, RNA in situ) PMID:14681479
- Pdxk: (TS22, RNA in situ) PMID:14681479; (TS17, RNA in situ) PMID:12466854
- Pdxp: (TS22, RNA in situ) PMID:14681479; (TS23, RNA in situ) PMID:21267068
- Pdzd4: (TS23, RNA in situ) PMID:21267068
- Pear1: (TS20, RT-PCR) PMID:19915564; (TS20, RNA in situ) PMID:19915564; 2 more
- Peg3: (TS27, RNA in situ) PMID:15618518
- Penk (preproenkephalin): (TS22, RNA in situ) PMID:14681479
- Pepd: (TS23, RNA in situ) PMID:21267068
- Per1: (TS21, RNA in situ) PMID:15618518
- Per2: (TS22, RNA in situ) PMID:14681479
- Pex14: (TS22, RNA in situ) PMID:14681479
- Pex19: (TS17, RNA in situ) PMID:11401431
- Pex5: (TS23, RNA in situ) PMID:21267068
- Pfkfb2: (TS22, RNA in situ) PMID:14681479
- Pfkfb3: (TS22, RNA in situ) PMID:14681479
- Pfkfb4: (TS22, RNA in situ) PMID:14681479
- Pfkl: (TS17, RNA in situ) PMID:12466854; (TS22, RNA in situ) PMID:12466854; 2 more
- Pfkm: (TS22, RNA in situ) PMID:17626619; (TS22, RNA in situ) PMID:14681479; 1 more
- Pfkp: (TS23, RNA in situ) PMID:21267068; (TS22, RNA in situ) PMID:14681479; 1 more
- Pfn2: (TS23, RNA in situ) PMID:21267068
- Pgam1: (TS22, RNA in situ) PMID:17626619; (TS22, RNA in situ) PMID:14681479
- Pgam2: (TS22, RNA in situ) PMID:14681479; (TS22, RNA in situ) PMID:17626619
- Pgap4 (post-GPI attachment to proteins GalNAc transferase 4): (TS23, RNA in situ) PMID:21267068
- Pgd: (TS23, RNA in situ) PMID:21267068
- Pgk1 (phosphoglycerate kinase 1): (TS23, RNA in situ) PMID:21267068; (TS22, RNA in situ) PMID:17626619; 1 more
- Pglyrp3: (TS22, RNA in situ) PMID:14681479
- Pgm2l1: (TS23, RNA in situ) PMID:21267068; (TS22, RNA in situ) PMID:14681479
- Pgrmc1: (TS23, RNA in situ) PMID:21267068; (TS18, RNA in situ) PMID:12210140; 3 more
- Phb2 (prohibitin 2): (TS22, RNA in situ) PMID:14681479
- Phc1: (TS22, RNA in situ) PMID:14681479; (TS21, RNA in situ) PMID:15618518; 1 more
- Phf13: (TS23, RNA in situ) PMID:21267068
- Phf14: (TS23, RNA in situ) PMID:21267068
- Phf2: (TS22, RNA in situ) PMID:14681479
- Phf21a: (TS27, RNA in situ) PMID:15618518; (TS21, RNA in situ) PMID:15618518
- Phf21b: (TS27, RNA in situ) PMID:15618518; (TS21, RNA in situ) PMID:15618518
- Phf24: (TS23, RNA in situ) PMID:21267068
- Phf6: (TS23, RNA in situ) PMID:17698420; (TS23, RNA in situ) PMID:21267068
- Phip: (TS21, RNA in situ) PMID:15618518
- Phlda1: (TS23, RNA in situ) PMID:21267068
- Phox2a: (TS21, RNA in situ) PMID:15618518; (TS22, RNA in situ) PMID:14681479; 1 more
- Phox2b: (TS27, RNA in situ) PMID:15618518
- Phpt1 (phosphohistidine phosphatase 1): (TS22, RNA in situ) PMID:14681479
- Phtf1: (TS21, RNA in situ) PMID:15618518
- Phyh: (TS23, RNA in situ) PMID:21267068; (TS22, RNA in situ) PMID:14681479
- Phyhipl: (TS23, RNA in situ) PMID:21267068
- Pi16: (TS23, RNA in situ) PMID:21267068
- Pi4k2a: (TS22, RNA in situ) PMID:14681479
- Pi4ka: (TS22, RNA in situ) PMID:14681479
- Piezo2: (TS28, immunohistochemistry) PMID:24717433; (TS27, immunohistochemistry) PMID:24717433
- Pigk: (TS22, RNA in situ) PMID:14681479
- Pigo: (TS22, RNA in situ) PMID:14681479; (TS23, RNA in situ) PMID:21267068
- Pigp: (TS17, RNA in situ) PMID:12466854; (TS22, RNA in situ) PMID:14681479
- Pigq: (TS22, RNA in situ) PMID:14681479
- Pik3c2b: (TS22, RNA in situ) PMID:14681479
- Pik3ca: (TS22, RNA in situ) PMID:14681479
- Pik3cd: (TS23, RNA in situ) PMID:21267068; (TS22, RNA in situ) PMID:14681479
- Pim2: (TS25, RNA in situ) PMID:10713710
- Pim3: (TS25, RNA in situ) PMID:10713710
- Pink1: (TS23, RNA in situ) PMID:21267068; (TS22, RNA in situ) PMID:14681479
- Pip4k2a: (TS22, RNA in situ) PMID:14681479; (TS23, RNA in situ) PMID:21267068
- Pip5k1a: (TS22, RNA in situ) PMID:14681479
- Pip5k1c: (TS23, RNA in situ) PMID:21267068; (TS22, RNA in situ) PMID:14681479
- Pip5kl1: (TS22, RNA in situ) PMID:14681479
- Pirt: (TS23, RNA in situ) PMID:21267068; (TS21, RNA in situ) PMID:16139508; 6 more
- Pisd: (TS22, RNA in situ) PMID:14681479; (TS23, RNA in situ) PMID:21267068
- Pisd-ps3 (phosphatidylserine decarboxylase, pseudogene 3): (TS23, RNA in situ) PMID:21267068
- Pithd1: (TS23, RNA in situ) PMID:21267068
- Pitx2: (TS22, RNA in situ) PMID:14681479
- Pja1: (TS21, RNA in situ) PMID:15618518
- Pkd1: (TS20, immunohistochemistry) PMID:10213389; (TS20, RNA in situ) PMID:10781953; 1 more
- Pkia: (TS22, RNA in situ) PMID:14681479; (TS23, RNA in situ) PMID:21267068
- Pklr: (TS22, RNA in situ) PMID:14681479; (TS22, RNA in situ) PMID:17626619
- Pkm (pyruvate kinase, muscle): (TS22, RNA in situ) PMID:17626619; (TS22, RNA in situ) PMID:14681479
- Pkn1: (TS23, RNA in situ) PMID:21267068
- Pknox1: (TS22, RNA in situ) PMID:12466854; (TS17, RNA in situ) PMID:12466854
- Pknox2: (TS20, immunohistochemistry) PMID:12412021; (TS17, immunohistochemistry) PMID:12412021; 1 more
- Pla2g10: (TS22, RNA in situ) PMID:14681479
- Pla2g12a: (TS22, RNA in situ) PMID:14681479
- Pla2g2f: (TS22, RNA in situ) PMID:14681479
- Pla2g3: (TS22, RNA in situ) PMID:14681479
- Pla2g4b: (TS22, RNA in situ) PMID:14681479
- Pla2g4e: (TS22, RNA in situ) PMID:14681479
- Pla2g5: (TS23, RNA in situ) PMID:21267068; (TS22, RNA in situ) PMID:14681479
- Pla2g7 (phospholipase A2, group VII (platelet-activating factor acetylhydrolase, plasma)): (TS23, RNA in situ) PMID:21267068; (TS22, RNA in situ) PMID:14681479
- Plcb1: (TS22, RNA in situ) PMID:14681479
- Plcb3: (TS22, RNA in situ) PMID:14681479
- Plcb4: (TS22, RNA in situ) PMID:14681479
- Plcd3 (phospholipase C, delta 3): (TS22, RNA in situ) PMID:14681479
- Plcd4: (TS22, RNA in situ) PMID:14681479
- Plce1: (TS20, RNA in situ) PMID:12752375
- Plcg1: (TS22, RNA in situ) PMID:14681479
- Plcl2: (TS22, RNA in situ) PMID:14681479
- Plcxd2: (TS23, RNA in situ) PMID:21267068; (TS22, RNA in situ) PMID:14681479
- Plcz1: (TS22, RNA in situ) PMID:14681479
- Pld1 (phospholipase D1): (TS22, RNA in situ) PMID:14681479
- Pld2: (TS22, RNA in situ) PMID:14681479
- Pld3 (phospholipase D family member 3): (TS22, RNA in situ) PMID:14681479
- Plekha1: (TS23, RNA in situ) PMID:21267068
- Plekha2: (TS23, RNA in situ) PMID:21267068
- Plekha4: (TS23, RNA in situ) PMID:21267068
- Plekha5: (TS23, RNA in situ) PMID:21267068
- Plekhd1: (TS23, RNA in situ) PMID:21267068
- Plk2: (TS22, RNA in situ) PMID:14681479
- Plp1 (proteolipid protein (myelin) 1): (TS22, RNA in situ) PMID:14681479; (TS22, RNA in situ) PMID:10719888; 5 more
- Plpp1: (TS22, RNA in situ) PMID:14681479
- Plpp3: (TS21, knock-in reporter) PMID:19123136; (TS18, knock-in reporter) PMID:19123136; 1 more
- Plppr2: (TS23, RNA in situ) PMID:21267068
- Plppr3 (phospholipid phosphatase related 3): (TS23, RNA in situ) PMID:21267068
- Plrg1: (TS23, RNA in situ) PMID:21267068
- Plxdc2: (TS19, knock-in reporter) PMID:17280871; (TS19, RNA in situ) PMID:17280871
- Plxna1: (TS27, RNA in situ) PMID:15618518; (TS24, RNA in situ) PMID:11241833; 5 more
- Plxna2: (TS22, RNA in situ) PMID:15661641; (TS24, RNA in situ) PMID:11241833; 5 more
- Plxna3: (TS20, RNA in situ) PMID:11688557; (TS20, RNA in situ) PMID:11683995; 6 more
- Plxna4 (plexin A4): (TS23, RNA in situ) PMID:21267068; (TS20, RNA in situ) PMID:12591607; 5 more
- Plxnb1 (plexin B1): (TS20, RNA in situ) PMID:11683995; (TS22, RNA in situ) PMID:15661641; 1 more
- Plxnb2: (TS20, RNA in situ) PMID:11683995
- Plxnb3: (TS20, RNA in situ) PMID:11683995
- Plxnc1: (TS22, RNA in situ) PMID:17953485; (TS22, RNA in situ) PMID:14681479; 2 more
- Plxnd1: (TS20, RNA in situ) PMID:11683995; (TS22, RNA in situ) PMID:12412018
- Pmel: (TS22, RNA in situ) PMID:14681479
- Pmfbp1: (TS23, RNA in situ) PMID:21267068
- Pmm1: (TS23, RNA in situ) PMID:21267068; (TS22, RNA in situ) PMID:14681479
- Pnck: (TS22, RNA in situ) PMID:14681479; (TS22, RNA in situ) PMID:17953485
- Pnisr: (TS23, RNA in situ) PMID:21267068
- Pnma2: (TS23, RNA in situ) PMID:21267068
- Pno1: (TS26, RNA in situ) PMID:23029399; (TS27, RNA in situ) PMID:23029399; 1 more
- Pnp: (TS22, RNA in situ) PMID:14681479
- Pnpla6: (TS21, RNA in situ) PMID:10640712
- Pnpo: (TS22, RNA in situ) PMID:14681479
- Pnrc1: (TS22, RNA in situ) PMID:14681479
- Poc5: (TS23, RNA in situ) PMID:21267068
- Podxl: (TS22, RNA in situ) PMID:14681479
- Pofut2 (protein O-fucosyltransferase 2): (TS22, RNA in situ) PMID:14681479; (TS22, RNA in situ) PMID:12466854; 1 more
- Polb: (TS23, RNA in situ) PMID:21267068
- Pole3: (TS27, RNA in situ) PMID:15618518; (TS21, RNA in situ) PMID:15618518
- Pole4: (TS22, RNA in situ) PMID:14681479
- Polr1d: (TS23, RNA in situ) PMID:21267068; (TS22, RNA in situ) PMID:14681479
- Polr1e: (TS22, RNA in situ) PMID:14681479
- Polr2b: (TS22, RNA in situ) PMID:14681479
- Polr2e: (TS23, RNA in situ) PMID:21267068; (TS22, RNA in situ) PMID:14681479
- Polr2i: (TS22, RNA in situ) PMID:14681479
- Polr2j: (TS22, RNA in situ) PMID:14681479
- Polr2l: (TS22, RNA in situ) PMID:14681479; (TS23, RNA in situ) PMID:21267068
- Polr3d: (TS22, RNA in situ) PMID:14681479
- Polr3h: (TS22, RNA in situ) PMID:14681479
- Polr3k: (TS23, RNA in situ) PMID:21267068; (TS21, RNA in situ) PMID:15618518
- Pomc: (TS21, RNA in situ) PMID:29316344
- Pomgnt1: (TS22, RNA in situ) PMID:14681479
- Popdc1: (TS23, RNA in situ) PMID:21267068
- Por: (TS23, RNA in situ) PMID:21267068; (TS22, RNA in situ) PMID:14681479
- Porcn: (TS23, RNA in situ) PMID:21267068
- Postn: (TS17, RNA in situ) PMID:26187852; (TS17, RNA in situ) PMID:11335131; 4 more
- Pou3f1 (POU domain, class 3, transcription factor 1): (TS22, RNA in situ) PMID:14681479
- Pou3f2: (TS27, RNA in situ) PMID:15618518; (TS21, RNA in situ) PMID:15618518
- Pou3f3: (TS27, RNA in situ) PMID:15618518
- Pou4f1: (TS18, immunohistochemistry) PMID:8645597; (TS21, immunohistochemistry) PMID:12441296; 7 more
- Pou4f2: (TS26, immunohistochemistry) PMID:8876243; (TS17, RNA in situ) PMID:20059953; 2 more
- Pou4f3 (POU domain, class 4, transcription factor 3): (TS23, RNA in situ) PMID:21267068; (TS26, immunohistochemistry) PMID:8876243; 1 more
- Pou5f2: (TS21, RNA in situ) PMID:15618518; (TS27, RNA in situ) PMID:15618518
- Pou6f1: (TS21, RNA in situ) PMID:15618518; (TS23, RNA in situ) PMID:21267068
- Ppargc1a (peroxisome proliferative activated receptor, gamma, coactivator 1 alpha): (TS23, RNA in situ) PMID:21267068
- Ppef1: (TS22, RNA in situ) PMID:9300667; (TS21, RNA in situ) PMID:9215685; 1 more
- Ppfia3: (TS23, RNA in situ) PMID:21267068
- Pphln1: (TS19, knock-in reporter) PMID:19621438; (TS19, immunohistochemistry) PMID:19621438
- Ppip5k2: (TS23, RNA in situ) PMID:21267068
- Ppm1a: (TS23, RNA in situ) PMID:21267068
- Ppm1h: (TS20, RNA in situ) PMID:19243017
- Ppm1j: (TS23, RNA in situ) PMID:21267068
- Ppm1l: (TS23, RNA in situ) PMID:21267068; (TS19, knock-in reporter) PMID:27680501
- Ppme1: (TS23, RNA in situ) PMID:21267068
- Ppox: (TS22, RNA in situ) PMID:14681479
- Ppp1r14b: (TS24, immunohistochemistry) PMID:15083373; (TS27, RNA in situ) PMID:15618518; 1 more
- Ppp1r17: (TS23, RNA in situ) PMID:21267068
- Ppp1r18: (TS23, RNA in situ) PMID:21267068
- Ppp1r1a: (TS23, RNA in situ) PMID:21267068
- Ppp1r1c: (TS21, RNA in situ) PMID:16139508; (TS27, RNA in situ) PMID:16139508; 5 more
- Ppp1r2 (protein phosphatase 1, regulatory inhibitor subunit 2): (TS23, RNA in situ) PMID:21267068
- Ppp1r21: (TS23, RNA in situ) PMID:21267068
- Ppp2ca: (TS22, RNA in situ) PMID:14681479
- Ppp2cb: (TS21, immunohistochemistry) PMID:23462102; (TS28, western) PMID:23462102
- Ppp2r1a: (TS23, RNA in situ) PMID:21267068; (TS22, RNA in situ) PMID:14681479
- Ppp2r5b (protein phosphatase 2, regulatory subunit B', beta): (TS23, RNA in situ) PMID:21267068
- Ppp3ca: (TS23, RNA in situ) PMID:21267068
- Ppp6r2: (TS23, RNA in situ) PMID:21267068
- Ppt1: (TS22, RNA in situ) PMID:14681479
- Praf2: (TS23, RNA in situ) PMID:21267068
- Prdm12: (TS27, RT-PCR) PMID:26005867; (TS23, RNA in situ) PMID:21267068; 11 more
- Prdm15: (TS23, RNA in situ) PMID:21267068
- Prdm16 (PR domain containing 16): (TS20, RNA in situ) PMID:19853285; (TS20, immunohistochemistry) PMID:33732701; 1 more
- Prdm8: (TS23, RNA in situ) PMID:21267068
- Prdx1: (TS19, immunohistochemistry) PMID:25975898; (TS22, RNA in situ) PMID:14681479
- Prdx2: (TS22, RNA in situ) PMID:14681479; (TS21, immunohistochemistry) PMID:25975898
- Prdx3 (peroxiredoxin 3): (TS21, immunohistochemistry) PMID:25975898; (TS22, RNA in situ) PMID:14681479
- Prdx4: (TS19, immunohistochemistry) PMID:25975898; (TS20, immunohistochemistry) PMID:25975898
- Prdx5: (TS27, RNA in situ) PMID:15618518
- Prdx6: (TS21, immunohistochemistry) PMID:25975898; (TS24, immunohistochemistry) PMID:25975898; 2 more
- Preb: (TS20, RNA in situ) PMID:10704286; (TS21, RNA in situ) PMID:15618518; 1 more
- Prep: (TS23, RNA in situ) PMID:21267068
- Prepl: (TS23, RNA in situ) PMID:21267068
- Prex1: (TS22, RNA in situ) PMID:15858067; (TS18, RNA in situ) PMID:15858067; 3 more
- Prickle3: (TS27, RNA in situ) PMID:15618518
- Prkaa1: (TS25, western) PMID:32414840
- Prkaa2 (protein kinase, AMP-activated, alpha 2 catalytic subunit): (TS25, western) PMID:32414840
- Prkab2 (protein kinase, AMP-activated, beta 2 non-catalytic subunit): (TS23, RNA in situ) PMID:21267068
- Prkaca: (TS22, RNA in situ) PMID:14681479
- Prkacb: (TS22, RNA in situ) PMID:14681479
- Prkag2: (TS22, RNA in situ) PMID:14681479
- Prkar1b: (TS23, RNA in situ) PMID:21267068; (TS22, RNA in situ) PMID:14681479
- Prkar2b: (TS23, RNA in situ) PMID:21267068
- Prkca: (TS24, RNA in situ) PMID:15226823; (TS22, RNA in situ) PMID:14681479
- Prkcd: (TS21, immunohistochemistry) PMID:23305608; (TS23, RNA in situ) PMID:21267068; 1 more
- Prkce: (TS23, RNA in situ) PMID:21267068; (TS21, immunohistochemistry) PMID:23639204
- Prkci: (TS20, RNA in situ) PMID:16931174; (TS24, RNA in situ) PMID:16931174; 1 more
- Prkcq: (TS22, RNA in situ) PMID:11335134; (TS20, RNA in situ) PMID:11335134; 1 more
- Prkcz: (TS20, RNA in situ) PMID:16931174; (TS22, RNA in situ) PMID:14681479
- Prkg1: (TS17, RNA in situ) PMID:19805191; (TS20, RT-PCR) PMID:17954614; 3 more
- Prkn: (TS20, immunohistochemistry) PMID:11675120; (TS22, RNA in situ) PMID:14681479; 1 more
- Prkx (protein kinase, X-linked): (TS21, RNA in situ) PMID:10729225
- Prmt2: (TS17, RNA in situ) PMID:12466854; (TS22, RNA in situ) PMID:12466854; 1 more
- Prnd: (TS21, RNA in situ) PMID:15094508; (TS21, western) PMID:15094508
- Prnp: (TS24, immunohistochemistry) PMID:19760599; (TS16, immunohistochemistry) PMID:19760599; 5 more
- Prodh2: (TS22, RNA in situ) PMID:14681479
- Prokr1: (TS23, RNA in situ) PMID:21267068
- Prpf18: (TS23, RNA in situ) PMID:21267068
- Prpf40a: (TS22, RNA in situ) PMID:14681479
- Prph: (TS21, immunohistochemistry) PMID:9338783; (TS28, immunohistochemistry) PMID:25369838
- Prpsap2: (TS23, RNA in situ) PMID:21267068
- Prrc2b: (TS23, RNA in situ) PMID:21267068
- Prrx1: (TS27, RNA in situ) PMID:15618518
- Prune2 (prune homolog 2): (TS23, RNA in situ) PMID:21267068; (TS22, RNA in situ) PMID:14681479
- Prxl2a: (TS23, RNA in situ) PMID:21267068
- Psap: (TS23, immunohistochemistry) PMID:15469878; (TS21, immunohistochemistry) PMID:15469878; 3 more
- Psat1: (TS22, RNA in situ) PMID:14681479
- Psd: (TS23, RNA in situ) PMID:21267068
- Psd4: (TS23, RNA in situ) PMID:21267068
- Psen1: (TS23, RNA in situ) PMID:21267068; (TS21, immunohistochemistry) PMID:15254914
- Psip1: (TS23, RNA in situ) PMID:21267068
- Psma1: (TS23, RNA in situ) PMID:21267068
- Psma3: (TS23, RNA in situ) PMID:21267068
- Psmb1: (TS23, RNA in situ) PMID:21267068
- Psmb3: (TS23, RNA in situ) PMID:21267068
- Psmc3: (TS22, RNA in situ) PMID:14681479
- Psmc4: (TS23, RNA in situ) PMID:21267068
- Psmd1: (TS23, RNA in situ) PMID:21267068
- Psmd12: (TS23, RNA in situ) PMID:21267068
- Psme4: (TS23, RNA in situ) PMID:21267068
- Psmg1: (TS17, RNA in situ) PMID:12466854; (TS22, RNA in situ) PMID:12466854
- Ptbp2 (polypyrimidine tract binding protein 2): (TS22, RNA in situ) PMID:14681479
- Ptdss1: (TS22, RNA in situ) PMID:14681479; (TS23, RNA in situ) PMID:21267068
- Pten: (TS25, RNA in situ) PMID:10381580
- Ptges2: (TS22, RNA in situ) PMID:14681479
- Ptk7: (TS23, RNA in situ) PMID:25826454
- Ptma: (TS24, RNA in situ) PMID:8866647
- Ptn: (TS22, immunohistochemistry) PMID:7867507
- Ptp4a1: (TS22, RNA in situ) PMID:10194868; (TS20, RNA in situ) PMID:10194868; 2 more
- Ptpn22 (protein tyrosine phosphatase, non-receptor type 22 (lymphoid)): (TS23, RNA in situ) PMID:21267068
- Ptpn3: (TS23, RNA in situ) PMID:21267068
- Ptpn5 (protein tyrosine phosphatase, non-receptor type 5): (TS23, RNA in situ) PMID:21267068
- Ptpra: (TS23, immunohistochemistry) PMID:8887319; (TS19, RNA in situ) PMID:8887319; 7 more
- Ptprd: (TS22, RNA in situ) PMID:14681479
- Ptprf: (TS24, RNA in situ) PMID:9784606
- Ptprg: (TS25, knock-in reporter) PMID:16782895; (TS22, knock-in reporter) PMID:16782895
- Ptprj: (TS19, RNA in situ) PMID:9823776
- Ptprm: (TS22, RNA in situ) PMID:14681479
- Ptprn: (TS23, RNA in situ) PMID:21267068
- Ptprn2: (TS20, RNA in situ) PMID:8681804
- Ptprr: (TS20, RNA in situ) PMID:19243017; (TS23, RNA in situ) PMID:21267068
- Ptprs: (TS24, RNA in situ) PMID:9784606; (TS24, RNA in situ) PMID:15226823; 2 more
- Ptprt: (TS22, RNA in situ) PMID:14681479; (TS22, RNA in situ) PMID:17953485
- Ptpru: (TS23, RNA in situ) PMID:25826454
- Pts (6-pyruvoyl-tetrahydropterin synthase): (TS22, RNA in situ) PMID:14681479
- Pttg1ip: (TS22, RNA in situ) PMID:12466854; (TS17, RNA in situ) PMID:12466854
- Pura: (TS22, RNA in situ) PMID:14681479
- Pvalb: (TS27, immunohistochemistry) PMID:12741988; (TS27, immunohistochemistry) PMID:23665221; 7 more
- Pwp2: (TS22, RNA in situ) PMID:12466854; (TS17, RNA in situ) PMID:12466854
- Pwwp3a: (TS23, RNA in situ) PMID:21267068
- Pxdn: (TS17, RNA in situ) PMID:18848646
- Pxt1: (TS23, RNA in situ) PMID:21267068
- Pygb (brain glycogen phosphorylase): (TS22, RNA in situ) PMID:14681479
- Qdpr: (TS22, RNA in situ) PMID:14681479; (TS23, RNA in situ) PMID:21267068
- Qki: (TS23, RNA in situ) PMID:21267068
- Qtrt1: (TS22, RNA in situ) PMID:14681479
- R3hdm2 (R3H domain containing 2): (TS23, RNA in situ) PMID:21267068
- Rab11fip4: (TS23, RNA in situ) PMID:21267068
- Rab21 (RAB21, member RAS oncogene family): (TS23, RNA in situ) PMID:21267068
- Rab24: (TS23, RNA in situ) PMID:21267068
- Rab27b: (TS23, RNA in situ) PMID:21267068
- Rab2a: (TS17, RNA in situ) PMID:20059953
- Rab2b (RAB2B, member RAS oncogene family): (TS23, RNA in situ) PMID:21267068
- Rab31: (TS23, RNA in situ) PMID:21267068
- Rab39b: (TS23, RNA in situ) PMID:21267068
- Rab3c: (TS23, RNA in situ) PMID:21267068
- Rab3d: (TS23, RNA in situ) PMID:21267068
- Rab4a: (TS23, RNA in situ) PMID:21267068
- Rab6a (RAB6A, member RAS oncogene family): (TS23, RNA in situ) PMID:21267068
- Rab6b: (TS23, RNA in situ) PMID:21267068
- Rabac1 (Rab acceptor 1 (prenylated)): (TS23, RNA in situ) PMID:21267068
- Rabgap1l: (TS22, knock-in reporter) PMID:10585558; (TS20, knock-in reporter) PMID:10585558
- Rac1: (TS28, western) PMID:23462102
- Rad18: (TS21, RT-PCR) PMID:21425081
- Rad51b (RAD51 paralog B): (TS23, RNA in situ) PMID:21267068
- Rai2 (retinoic acid induced 2): (TS19, RNA in situ) PMID:8314004; (TS22, RNA in situ) PMID:8314004
- Rala: (TS24, RNA in situ) PMID:11025226; (TS22, RNA in situ) PMID:11025226; 1 more
- Ralb (Ras like proto-oncogene B): (TS24, RNA in situ) PMID:11025226; (TS22, RNA in situ) PMID:11025226
- Ralgds: (TS23, RNA in situ) PMID:21267068
- Ralgps2: (TS23, RNA in situ) PMID:21267068
- Ran: (TS19, RNA in situ) PMID:11900983; (TS25, RNA in situ) PMID:20028981
- Ranbp2: (TS23, RNA in situ) PMID:21267068
- Rap1gap: (TS23, RNA in situ) PMID:21267068
- Rap1gds1 (RAP1, GTP-GDP dissociation stimulator 1): (TS23, RNA in situ) PMID:21267068
- Rapgef4: (TS23, RNA in situ) PMID:21267068
- Rapgef5: (TS21, RNA in situ) PMID:31163262; (TS23, RNA in situ) PMID:31163262; 2 more
- Rapgef6: (TS23, RNA in situ) PMID:21267068
- Rara: (TS21, RNA in situ) PMID:15618518; (TS27, RNA in situ) PMID:15618518; 1 more
- Rars1: (TS22, RNA in situ) PMID:14681479
- Rasal2: (TS23, RNA in situ) PMID:21267068
- Rasgrf1: (TS22, RNA in situ) PMID:17953485; (TS22, RNA in situ) PMID:14681479
- Rasl10b (RAS-like, family 10, member B): (TS21, RNA in situ) PMID:17984325
- Rassf4: (TS23, RNA in situ) PMID:21267068
- Rax: (TS27, RNA in situ) PMID:15618518
- Rb1: (TS21, RNA in situ) PMID:9150384; (TS23, RNA in situ) PMID:9150384; 1 more
- Rb1cc1: (TS23, RNA in situ) PMID:21267068
- Rbfox1: (TS23, RNA in situ) PMID:21267068; (TS24, immunohistochemistry) PMID:11471052
- Rbfox2: (TS17, RNA in situ) PMID:20059953
- Rbfox3: (TS24, immunohistochemistry) PMID:18160648; (TS24, immunohistochemistry) PMID:8744440; 13 more
- Rbm11: (TS22, RNA in situ) PMID:12466854; (TS22, RNA in situ) PMID:14681479; 1 more
- Rbm38: (TS19, RNA in situ) PMID:20059953
- Rbm4: (TS22, RNA in situ) PMID:14681479
- Rbm46: (TS23, RNA in situ) PMID:21267068
- Rbm48 (RNA binding motif protein 48): (TS23, RNA in situ) PMID:21267068
- Rbms3: (TS17, RNA in situ) PMID:22372950
- Rcan1: (TS22, RNA in situ) PMID:14681479; (TS17, RNA in situ) PMID:12466854
- Rcor2: (TS19, RNA in situ) PMID:10734093; (TS19, RNA in situ) PMID:20059953; 3 more
- Rdh13: (TS22, RNA in situ) PMID:14681479
- Rdh5: (TS16, RNA in situ) PMID:9539749; (TS18, RNA in situ) PMID:9539749
- Rec8: (TS22, RNA in situ) PMID:14681479
- Reep1: (TS26, RNA in situ) PMID:24051375; (TS23, RNA in situ) PMID:21267068
- Reep2: (TS23, RNA in situ) PMID:21267068
- Reep5: (TS23, RNA in situ) PMID:21267068
- Reg3b: (TS26, RNA in situ) PMID:21681751; (TS23, RNA in situ) PMID:21681751; 1 more
- Relch: (TS23, RNA in situ) PMID:21267068
- Reln: (TS22, RNA in situ) PMID:14681479; (TS20, RNA in situ) PMID:9337136
- Rere: (TS27, RNA in situ) PMID:15618518; (TS21, RNA in situ) PMID:15618518; 1 more
- Rest: (TS21, RNA in situ) PMID:7871435
- Ret: (TS27, RT-PCR) PMID:34338291; (TS22, RNA in situ) PMID:9452475; 24 more
- Retreg1: (TS28, immunohistochemistry) PMID:19838196; (TS23, RNA in situ) PMID:21267068; 2 more
- Retreg2: (TS23, RNA in situ) PMID:21267068; (TS28, northern) PMID:19838196
- Retreg3: (TS28, northern) PMID:19838196
